# EEC syndrome

Organism: Rattus norvegicus
Source: Alliance of Genome Resources disease annotations
Evidence codes: IEA electronic annotation

A syndrome characterized by ectrodactyly, ectodermal dysplasia, and orofacial clefts (cleft lip-palate).

Associated genes (2):
- Tp63 (tumor protein p63): implicated via orthology, IEA based on TP63 (Hsa)
- Arhgap29 (Rho GTPase activating protein 29): implicated via orthology, IEA based on Arhgap29 (Mmu)

Identifier: DOID:0060782
Synonyms: cleft lip-cleft palate-lobster claw deformity syndrome; ectrodactyly-cleft lip/palate syndrome; ectrodactyly, ectodermal dysplasia, and cleft lip-palate syndrome; ectrodactyly-ectodermal dysplasia-clefting (EEC) syndrome; ectrodactyly-ectodermal dysplasia-clefting syndrome; Rudiger syndrome 1
Parent terms: is a autosomal dominant disease; is a ectodermal dysplasia; is a syndrome; is a cleft palate; is a cleft lip
Child terms with annotated genes: ectrodactyly, ectodermal dysplasia, and cleft lip-palate syndrome 3 (1)
